Gene group: Tubulin beta family (TUBB)
Species: Homo sapiens
Database: HGNC gene groups
Description: Beta tubulins are globular GTP-binding proteins that, together with alpha tubulins, form the alpha/beta-tubulin heterodimer, the fundamental building block of microtubules in eukaryotic cells. Unlike alpha tubulin, beta tubulin hydrolyses GTP.
Identifier: HGNC group 3661
Parent terms: subgroup of GTPases; subgroup of Tubulins (TUB)

Members (11):
TUBB, TUBB1, TUBB2A, TUBB2B, TUBB3, TUBB4A, TUBB4B, TUBB6, TUBB7P, TUBB8, TUBB8B
